positive regulation of transporter activity
Bos taurus, Gene Ontology annotations

Any process that activates or increases the activity of a transporter.

Identifier: GO:0032411
Synonyms: up regulation of transporter activity; up-regulation of transporter activity; upregulation of transporter activity
Parent terms: is a positive regulation of molecular function; is a positive regulation of transport
Child terms with annotated genes: positive regulation of ion transmembrane transporter activity (7); positive regulation of oxidative phosphorylation uncoupler activity (1)
Aspect: biological process
Evidence codes: ISS sequence or structural similarity

Genes annotated directly (1):
- SYNGR3 (synaptogyrin 3): involved in, ISS

Further genes annotated to more specific terms (8):
- ATP2A1 (ATPase sarcoplasmic/endoplasmic reticulum Ca2+ transporting 1)
- CACNB3 (calcium voltage-gated channel auxiliary subunit beta 3)
- CHP1 (calcineurin like EF-hand protein 1)
- IGF1 (insulin like growth factor 1)
- PARK7 (Parkinsonism associated deglycase)
- SCN1B (sodium voltage-gated channel beta subunit 1)
- STAC (SH3 and cysteine rich domain)
- STIM1 (stromal interaction molecule 1)
